Organism: Rattus norvegicus
Source: Rat Genome Database disease ontology annotations
Evidence codes: ISO sequence orthology

Genes annotated directly (1):
- Eif2b2 (eukaryotic translation initiation factor 2B subunit beta): ISO from OMIM; ISO from ClinVar PMID:11704758

Disease: leukoencephalopathy with vanishing white matter 2
A leukoencephalopathy with vanishing white matter that has material basis in homozygous or compound heterozygous mutation in the EIF2B2 gene on chromosome 14q24.
Identifier: DOID:0070373
Synonyms: VWM2
Parent terms: is a leukoencephalopathy with vanishing white matter
